Transcription factor: ARNTL2 (basic helix-loop-helix ARNT like 2)
Species: Homo sapiens
Database: ChEA3, ARCHS4 co-expression library
Content: the 300 genes whose expression follows the factor's most closely across public RNA-seq samples

Co-expressed genes (300):
CDCP1, ITGA2, F3, ANXA2, MPZL2, ANXA8, MYOF, GJB3, ANXA8L1, LAMB3, TXNRD1, SERPINB5, ERO1A, ALDH1A3, CAPN2, FOSL1, EPHA2, LRRC8A, GPRC5A, MYO1B, GPR87, MET, FGFBP1, GJB2, LAMC2,
GJB5, ADAM9, ITGA3, ANXA3, ITGB1, S100A16, TP63, PGAM5, DOCK5, BCAR3, SDC4, EHF, SCEL, TRIM16, NT5E, CD59, KLF5, ITGA6, EIF2S1, SSR3, MACC1, BRI3BP, MREG, SLC35F2, CEP55,
TMOD3, DCBLD2, ANLN, FRMD6, MYO1E, EIF2AK2, SLC6A14, FLNB, FZD6, GJB4, OSMR, MST1R, CXCL1, BNC1, DSG3, HAS3, SLK, PLAU, FERMT1, SMAD3, PLEK2, GNG12, ANXA1, TGFA, EHD4,
DSG2, S100A2, AHNAK2, ATP13A3, ADGRF4, BCL10, NCEH1, DUSP5, EZR, DDX21, ADGRF1, PTPN14, CSNK1A1, ITPRIPL2, UGCG, CDH3, TPM4, NIBAN2, ARHGAP29, KRT6A, DUSP7, ATL3, IRF6, LETM1, SLC9A7,
LIMA1, IPO7, LRRC59, PERP, TWF1, GNPNAT1, TRIM29, SERPINB13, CAV2, SAT1, PI4K2B, MICALL1, LIN7C, LMO7, ERRFI1, CAST, ARSJ, SGPP2, IFNWP19, PHLDB2, ASPH, KRT17, KLK10, EDN1, CRIM1,
GLTP, BZW1P2, UBE3C, BZW1, CERS3, TGM1, PHLDA1, CD274, TMPRSS11D, RPL7L1, SOWAHC, EMP1, CAPZA1, ARHGEF28, CAV1, GALNT3, H3-3A, PTPRK, DSC3, NUDT19, CBLC, ITCH, COL17A1, NOP14, RBMS2,
CRYBG1, S100A11, TNFRSF10A, TRIO, SMURF2, VEGFC, AJUBA, PVR, ITGAV, CD109, PPL, IL20RB, S100A6, ASCC3, ALCAM, SEPTIN10, RAI14, MOCOS, REEP3, CD44, G3BP1, TOR1AIP2, FNDC3B, ZC3H12C, CD2AP,
AHR, PAWR, PKM, KTN1, ACTN1, KRT5, PTPN11, DNAJC3, RBBP8, CORO1C, SEMA7A, NET1, CSTA, PKP1, ITPR3, IL18, CIRBP, ABCE1, PPP4R1, SERPINB7, PPFIBP1, SACK1B, ETF1, AP1S3, CGAS,
MAL2, NRP1, CTTN, UHMK1, NOC3L, ITGB6, SHCBP1, SGMS2, ZFP91, PRELID3B, ECT2, EDEM1, WDR36, TNS4, PLS3, ACTN4, GSDMC, FGD6, KRT7, MAPK6, KPNB1, PALM2AKAP2, CTNNAL1, GBP6, LAMA3,
TUFT1, SDR16C5, PTHLH, KRT8P18, MYO5B, LSM12, ICMT, GRHL3, ZBTB38, DKK1, WWC1, GPD2, SFN, IFFO2, SWAP70, CD80, PDCD1LG2, TSR1, KPNA4, TUBB6, KCTD9, ALS2CL, SACK1G, S100A14, ARHGAP11A,
UGGT1, TINAGL1, NAA15, ANKRD33B, DFFA, EXT1, OXSR1, BAIAP2L1, ITGB4, LDHA, SPATS2L, TRIP12, SULT2B1, TJP2, SHB, A2ML1, CEACAM6, RDX, NUP155, TIPARP, S100A10, SMCO2, GABARAP, LY6D, IARS1,
KIF23, PARD3, DESI1, RASSF8, MAGT1, RASGRP2, NCKAP1, IQSEC1, RAB38, YPEL3, TRIM16L, SLC7A11, B4GALT1, CAVIN1, DEFB4B, SLC38A2, BIRC3, LMNB2, MAK16, TNFRSF21, E2F7, POLR1A, MBD2, MTHFD2, EREG
